microRNA set: RP3-430N8.11
Species: Homo sapiens
Database: miEAA, NPInter mature

microRNAs (5):
hsa-miR-1298-5p hsa-miR-200b-5p hsa-miR-200c-3p hsa-miR-223-3p hsa-miR-429
